# nucleoside metabolic process

Organism: Macaca mulatta
Source: Gene Ontology annotations
Aspect: biological process
Evidence codes: IEA electronic annotation

The chemical reactions and pathways involving a nucleoside, a nucleobase linked to either beta-D-ribofuranose (a ribonucleoside) or 2-deoxy-beta-D-ribofuranose, (a deoxyribonucleoside), e.g. adenosine, guanosine, inosine, cytidine, uridine and deoxyadenosine, deoxyguanosine, deoxycytidine and thymidine (= deoxythymidine).

Genes annotated directly: involved in, IEA (6):
MTAP, UPP2, DNPH1, UPP1, PNP, F7H566

Further genes annotated to more specific terms (35):
- A0A1D5QU76
- ACP3 (acid phosphatase 3)
- ADA (adenosine deaminase)
- ADA2 (adenosine deaminase 2)
- ADI1 (acireductone dioxygenase 1)
- ADK (adenosine kinase)
- AHCY (adenosylhomocysteinase)
- AHCYL1 (adenosylhomocysteinase like 1)
- AHCYL2 (adenosylhomocysteinase like 2)
- APIP (APAF1 interacting protein)
- BLOC1S6 (biogenesis of lysosomal organelles complex 1 subunit 6)
- CDA (cytidine deaminase)
- DCTD (dCMP deaminase)
- DERA (deoxyribose-phosphate aldolase)
- DGUOK (deoxyguanosine kinase)
- DHFR2 (dihydrofolate reductase 2)
- DTYMK (deoxythymidylate kinase)
- ENOPH1 (enolase-phosphatase 1)
- ENPP4 (ectonucleotide pyrophosphatase/phosphodiesterase 4)
- GDA (guanine deaminase)
- GNMT (glycine N-methyltransferase)
- HPRT1 (hypoxanthine phosphoribosyltransferase 1)
- MACROD1 (mono-ADP ribosylhydrolase 1)
- MACROD2 (mono-ADP ribosylhydrolase 2)
- MAPDA (N6-Methyl-AMP deaminase)
- MRI1 (methylthioribose-1-phosphate isomerase 1)
- NT5C1A (5'-nucleotidase, cytosolic IA)
- NT5C1B (5'-nucleotidase, cytosolic IB)
- NUDT1 (nudix hydrolase 1)
- OARD1 (O-acyl-ADP-ribose deacylase 1)
- PRTFDC1 (phosphoribosyl transferase domain containing 1)
- QNG1 (Q-nucleotide N-glycosylase 1)
- TK1 (thymidine kinase 1)
- UPB1 (beta-ureidopropionase 1)
- XDH (xanthine dehydrogenase)

Identifier: GO:0009116
Synonyms: nucleoside metabolism
Parent terms: is a nucleobase-containing small molecule metabolic process; is a carbohydrate derivative metabolic process
Child terms with annotated genes: pyrimidine nucleoside metabolic process (7); ribonucleoside metabolic process (27); 2'-deoxyribonucleoside metabolic process (9); nucleoside biosynthetic process (13); nucleoside catabolic process (14); purine nucleoside metabolic process (30)
